Relations of Homo sapiens NUDT22 in MSigDB transcription factor motif sets, through Pathway Commons

NUDT22 has its expression controlled by ELK1; HNF4A; NR2F2; PPARA; REPIN1.